MIR1-2 (Homo sapiens): relations recorded in curated interaction databases

MIR1-2 interacts with ADARB1 (BioGRID) [PMID 28431233]; APOBEC3B (BioGRID) [PMID 28431233]; ATF1 (BioGRID) [PMID 28431233]; C1QBP (BioGRID) [PMID 28431233]; CPSF1 (BioGRID) [PMID 28431233]; CPSF7 (BioGRID) [PMID 28431233]; DARS1 (BioGRID) [PMID 28431233]; DDX1 (BioGRID) [PMID 28431233]; DDX21 (BioGRID) [PMID 28431233]; DDX3X (BioGRID) [PMID 28431233]; DDX49 (BioGRID) [PMID 28431233]; DHX36 (BioGRID) [PMID 28431233]; DHX37 (BioGRID) [PMID 28431233]; EDC4 (BioGRID) [PMID 28431233]; EIF2AK2 (BioGRID) [PMID 28431233]; EPRS1 (BioGRID) [PMID 28431233]; FAM98A (BioGRID) [PMID 28431233]; FUS (BioGRID) [PMID 28431233]; GRSF1 (BioGRID) [PMID 28431233]; HNRNPA0 (BioGRID) [PMID 28431233]; HNRNPA1 (BioGRID) [PMID 28431233]; HNRNPA2B1 (BioGRID) [PMID 28431233]; HNRNPA3 (BioGRID) [PMID 28431233]; HNRNPF (BioGRID) [PMID 28431233]; HNRNPH1 (BioGRID) [PMID 28431233].
MIR1-2 interacts with HNRNPH2 (BioGRID) [PMID 28431233]; HNRNPH3 (BioGRID) [PMID 28431233]; HNRNPK (BioGRID) [PMID 28431233]; HNRNPL (BioGRID) [PMID 28431233]; HNRNPM (BioGRID) [PMID 28431233]; HNRNPR (BioGRID) [PMID 28431233]; IARS1 (BioGRID) [PMID 28431233]; IGF2BP1 (BioGRID) [PMID 28431233]; IGF2BP2 (BioGRID) [PMID 28431233]; IGF2BP3 (BioGRID) [PMID 28431233]; KARS1 (BioGRID) [PMID 28431233]; LARP7 (BioGRID) [PMID 28431233]; LARS1 (BioGRID) [PMID 28431233]; LIN28A (BioGRID) [PMID 28431233]; LIN28B (BioGRID) [PMID 28431233]; LRPPRC (BioGRID) [PMID 28431233]; MARS1 (BioGRID) [PMID 28431233]; MATR3 (BioGRID) [PMID 28431233]; NOL6 (BioGRID) [PMID 28431233]; NONO (BioGRID) [PMID 28431233]; NUDT21 (BioGRID) [PMID 28431233]; P3H1 (BioGRID) [PMID 28431233]; PATL1 (BioGRID) [PMID 28431233]; PDCD11 (BioGRID) [PMID 28431233]; PLOD1 (BioGRID) [PMID 28431233].
MIR1-2 interacts with PRMT1 (BioGRID) [PMID 28431233]; PTBP1 (BioGRID) [PMID 28431233]; PTBP3 (BioGRID) [PMID 28431233]; PUF60 (BioGRID) [PMID 28431233]; PUM1 (BioGRID) [PMID 28431233]; QARS1 (BioGRID) [PMID 28431233]; RARS1 (BioGRID) [PMID 28431233]; RBM14 (BioGRID) [PMID 28431233]; RBM14-RBM4 (BioGRID) [PMID 28431233]; RBM4 (BioGRID) [PMID 28431233]; RBMS2 (BioGRID) [PMID 28431233]; RTCB (BioGRID) [PMID 28431233]; SF3B1 (BioGRID) [PMID 28431233]; SF3B2 (BioGRID) [PMID 28431233]; SF3B3 (BioGRID) [PMID 28431233]; SFPQ (BioGRID) [PMID 28431233]; STRBP (BioGRID) [PMID 28431233]; SUGP2 (BioGRID) [PMID 28431233]; SYMPK (BioGRID) [PMID 28431233]; SYNCRIP (BioGRID) [PMID 28431233]; TAF15 (BioGRID) [PMID 28431233]; TRA2A (BioGRID) [PMID 28431233]; TRA2B (BioGRID) [PMID 28431233]; TRIM71 (BioGRID) [PMID 28431233]; UPF1 (BioGRID) [PMID 28431233].
MIR1-2 interacts with UTP20 (BioGRID) [PMID 28431233]; YBX1 (BioGRID) [PMID 28431233]; YBX2 (BioGRID) [PMID 28431233]; YBX3 (BioGRID) [PMID 28431233]; ZNF346 (BioGRID) [PMID 28431233].